# Runx1 (runt related transcription factor 1) (part 1 of 5)

Organism: Mus musculus
Source: TFLink, small- and large-scale evidence

Targets (16950):
1110004F10Rik, 1500011B03Rik, 1600014C23Rik, 1700001K19Rik, 1700001O22Rik, 1700003F12Rik, 1700003H04Rik, 1700006A11Rik, 1700008P02Rik, 1700010I14Rik, 1700012B07Rik, 1700018B08Rik, 1700019A02Rik, 1700020L13Rik, 1700020N01Rik, 1700028K03Rik, 1700029F12Rik, 1700029H14Rik, 1700056E22Rik, 1700064H15Rik, 1700069L16Rik, 1700102P08Rik, 1700109H08Rik, 1700113H08Rik, 1700128F08Rik,
1810009J06Rik, 1810010H24Rik, 1810024B03Rik, 1810049J17Rik, 1810062G17Rik, 2010109A12Rik, 2010315B03Rik, 2200002D01Rik, 2200002J24Rik, 2210016L21Rik, 2210017I01Rik, 2210418O10Rik, 2310009B15Rik, 2310022A10Rik, 2310033P09Rik, 2310034G01Rik, 2310057M21Rik, 2310061I04Rik, 2410002F23Rik, 2510039O18Rik, 2610008E11Rik, 2610021A01Rik, 2610028H24Rik, 2610042L04Rik, 2610318N02Rik,
2700049A03Rik, 2810021J22Rik, 2810408A11Rik, 2900026A02Rik, 3110001I22Rik, 3110070M22Rik, 3110082J24Rik, 3300002I08Rik, 3425401B19Rik, 4833439L19Rik, 4921504E06Rik, 4921508M14Rik, 4921528I07Rik, 4930404H24Rik, 4930408O17Rik, 4930433I11Rik, 4930442H23Rik, 4930447C04Rik, 4930469K13Rik, 4930480E11Rik, 4930503B20Rik, 4930503L19Rik, 4930507D05Rik, 4930516K23Rik, 4930519G04Rik,
4930519P11Rik, 4930522L14Rik, 4930523C07Rik, 4930524J08Rik, 4930535I16Rik, 4930544D05Rik, 4930550C14Rik, 4930553M12Rik, 4930558K02Rik, 4930564D02Rik, 4930595D18Rik, 4931400O07Rik, 4931422A03Rik, 4933402J07Rik, 4933406P04Rik, 4933407L21Rik, 4933408J17Rik, 4933414I15Rik, 4933415A04Rik, 4933424G06Rik, 4933427D06Rik, 4933427D14Rik, 4933428G20Rik, 4933430I17Rik, 5730507C01Rik,
5730522E02Rik, 5730596B20Rik, 6030452D12Rik, 6030469F06Rik, 6330409D20Rik, 6430548M08Rik, 6430550D23Rik, 6820408C15Rik, 8030441M13Rik, 8030474K03Rik, 9030612E09Rik, 9030624G23Rik, 9130008F23Rik, 9130213A22Rik, 9130230L23Rik, 9230106D20Rik, 9230109A22Rik, 9230112D13Rik, 9330159F19Rik, 9330161L09Rik, 9430015G10Rik, 9430069I07Rik, 9430097D07Rik, 9530068E07Rik, 9630041A04Rik,
9830107B12Rik, 9930022D16Rik, 9930111J21Rik1, 9930111J21Rik2, A130051J06Rik, A130057D12Rik, A230052G05Rik, A230072I06Rik, A2ml1, A330017A19Rik, A330070K13Rik, A430033K04Rik, A4galt, A4gnt, A530016L24Rik, A530064D06Rik, A530084C06Rik, A630001G21Rik, A630023A22Rik, A630076J17Rik, A630095N17Rik, A730015C16Rik, A730049H05Rik, A730061H03Rik, A730071L15Rik,
A830005F24Rik, A830031A19Rik, A830082N09Rik, A930002H24Rik, A930003A15Rik, A930004D18Rik, A930009A15Rik, A930033H14Rik, AA474408, AA986860, Aaas, Aacs, Aadacl2fm2, Aadat, Aagab, Aak1, Aamdc, Aamp, Aanat, Aar2, Aars1, Aars2, Aarsd1, Aasdh, Aasdhppt,
Aass, Aatf, Aatk, AB124611, Abat, Abca1, Abca12, Abca13, Abca14, Abca16, Abca17, Abca2, Abca3, Abca4, Abca5, Abca6, Abca7, Abca8a, Abca8b, Abca9, Abcb10, Abcb11, Abcb1a, Abcb1b, Abcb4,
Abcb6, Abcb7, Abcb8, Abcb9, Abcc1, Abcc10, Abcc12, Abcc2, Abcc3, Abcc4, Abcc5, Abcc6, Abcc8, Abcc9, Abcd1, Abcd2, Abcd3, Abcd4, Abce1, Abcf1, Abcf2, Abcf3, Abcg1, Abcg2, Abcg3,
Abcg4, Abcg5, Abcg8, Abhd10, Abhd11, Abhd12, Abhd13, Abhd14a, Abhd14b, Abhd15, Abhd16a, Abhd16b, Abhd17a, Abhd17b, Abhd17c, Abhd18, Abhd2, Abhd3, Abhd4, Abhd5, Abhd6, Abhd8, Abi1, Abi2, Abi3,
Abi3bp, Abitram, Abl1, Abl2, Ablim1, Ablim2, Ablim3, Abo, Abr, Abra, Abracl, Abraxas1, Abraxas2, Abt1, Abtb1, Abtb2, Abtb3, Acaa1a, Acaa1b, Acaa2, Acaca, Acacb, Acad10, Acad11, Acad12,
Acad8, Acad9, Acadl, Acadm, Acads, Acadsb, Acadvl, Acan, Acap1, Acap2, Acap3, Acat1, Acat2, Acat3, Acbd3, Acbd4, Acbd5, Acbd6, Acbd7, Accs, Accsl, Acd, Ace, Ace3, Acer1,
Acer2, Acer3, Ache, Acin1, Ackr1, Ackr3, Ackr4, Ackr5, Acly, Acmsd, Aco1, Aco2, Acod1, Acot1, Acot11, Acot12, Acot13, Acot2, Acot3, Acot4, Acot5, Acot6, Acot7, Acot8, Acot9,
Acox1, Acox3, Acoxl, Acp1, Acp2, Acp3, Acp4, Acp5, Acp6, Acp7, Acrbp, Acrv1, Acsbg1, Acsbg2, Acsbg3, Acsf2, Acsf3, Acsl1, Acsl3, Acsl4, Acsl5, Acsl6, Acsm3, Acsm4, Acss1,
Acss2, Acss3, Acta2, Actb, Actc1, Acte1, Actg1, Actg2, Actl10, Actl11, Actl6a, Actl6b, Actn1, Actn2, Actn3, Actn4, Actr10, Actr1a, Actr1b, Actr2, Actr3, Actr3b, Actr5, Actr6, Actr8,
Actrt3, Acvr1, Acvr1b, Acvr1c, Acvr2a, Acvr2b, Acvrl1, Acy1, Acy3, Acyp1, Acyp2, Ada, Adad1, Adad2, Adam10, Adam11, Adam12, Adam15, Adam17, Adam18, Adam19, Adam1a, Adam1b, Adam2, Adam22,
Adam23, Adam28, Adam29, Adam3, Adam32, Adam33, Adam34, Adam34l, Adam8, Adam9, Adamdec1, Adamts1, Adamts10, Adamts12, Adamts13, Adamts14, Adamts15, Adamts17, Adamts18, Adamts19, Adamts2, Adamts20, Adamts3, Adamts4, Adamts5,
Adamts6, Adamts7, Adamts8, Adamts9, Adamtsl1, Adamtsl2, Adamtsl3, Adamtsl4, Adamtsl5, Adap1, Adap2, Adar, Adarb1, Adat1, Adat3, Adck1, Adck2, Adck5, Adcy1, Adcy10, Adcy2, Adcy3, Adcy4, Adcy5, Adcy6,
Adcy7, Adcy8, Adcy9, Adcyap1r1, Add1, Add2, Add3, Adgb, Adgra1, Adgra2, Adgra3, Adgrb1, Adgrb2, Adgrb3, Adgrd1, Adgre1, Adgre4, Adgre5, Adgrf1, Adgrf3, Adgrf5, Adgrg1, Adgrg2, Adgrg3, Adgrg5,
Adgrg6, Adgrl1, Adgrl2, Adgrl3, Adgrl4, Adgrv1, Adh4, Adh5, Adh6a, Adh6b, Adh7, Adhfe1, Adi1, Adig, Adipoq, Adipor1, Adipor2, Adk, Adm, Adm2, Adnp, Adnp2, Ado, Adora1, Adora2a,
Adora2b, Adora3, Adpgk, Adprh, Adprhl1, Adprm, Adprs, Adra1a, Adra1b, Adra1d, Adra2b, Adra2c, Adrb1, Adrb2, Adrm1, Adsl, Adss1, Adss2, Aebp1, Aebp2, Aen, Afap1, Afap1l1, Afap1l2, Afdn,
Aff1, Aff2, Aff4, Afg1l, Afg2a, Afg3l1, Afg3l2, Afmid, Afp, Aftph, Aga, Agap1, Agap2, Agap3, Agbl2, Agbl3, Agbl4, Agbl5, Ager, Agfg1, Agfg2, Aggf1, Agk, Agl, Agmo,
Ago1, Ago2, Ago3, Ago4, Agpat1, Agpat2, Agpat3, Agpat4, Agpat5, Agps, Agrn, Agrp, Agt, Agtpbp1, Agtr1a, Agtr1b, Agtrap, Agxt, Agxt2, Ahctf1, Ahcy, Ahcyl1, Ahcyl2, Ahdc1, Ahi1,
Ahnak, Ahnak2, Ahrr, Ahsa1, Ahsa2, Ahsg, AI182371, AI854703, AI987944, Aicda, Aida, Aif1, Aif1l, Aifm1, Aifm2, Aifm3, Aig1, Aim2, Aimp1, Aimp2, Aip, Aipl1, Aire, Airim, Ajap1,
Ajm1, Ajuba, Ak1, AK157302, Ak2, Ak3, Ak4, Ak5, Ak6, Ak7, Ak8, Ak9, Akain1, Akap1, Akap10, Akap11, Akap12, Akap13, Akap17b, Akap3, Akap5, Akap6, Akap7, Akap8, Akap8l,
Akap9, Akip1, Akirin1, Akirin2, Akna, Aknad1, Akr1a1, Akr1b1, Akr1b10, Akr1b7, Akr1b8, Akr1c12, Akr1c13, Akr1c14, Akr1c19, Akr1cl, Akr1e1, Akr7a5, Akt1, Akt1s1, Akt2, Akt3, Aktip, Alad, Alas1,
Alas2, Alcam, Aldh16a1, Aldh18a1, Aldh1a2, Aldh1a3, Aldh1a7, Aldh1b1, Aldh1l1, Aldh1l2, Aldh2, Aldh3a1, Aldh3a2, Aldh3b1, Aldh3b2, Aldh4a1, Aldh5a1, Aldh6a1, Aldh7a1, Aldh8a1, Aldh9a1, Aldoa, Aldoart1, Aldoart2, Aldob,
Aldoc, Alg1, Alg10, Alg11, Alg12, Alg13, Alg14, Alg2, Alg3, Alg5, Alg6, Alg8, Alg9, Alk, Alkal1, Alkal2, Alkbh1, Alkbh2, Alkbh3, Alkbh4, Alkbh5, Alkbh6, Alkbh7, Alkbh8, Allc,
Alms1, Alox12, Alox12b, Alox12e, Alox15, Alox5, Alox5ap, Alox8, Aloxe3, Alpi, Alpk1, Alpk2, Alpk3, Alpl, Alppl2, Als2, Als2cl, Alx1, Alx3, Alyref, Alyref2, Alyreffm1, Amacr, Ambp, Ambra1,
Amd1, Amdhd1, Amdhd2, Amer1, Amer2, Amer3, Amfr, Amh, Amhr2, Amigo1, Amigo2, Amigo3, Ammecr1, Ammecr1l, Amn, Amn1, Amot, Amotl1, Amotl2, Ampd1, Ampd2, Ampd3, Amph, Amt, Amtn,
Amy1, Amz1, Amz2, Anapc1, Anapc10, Anapc11, Anapc13, Anapc15, Anapc16, Anapc2, Anapc4, Anapc5, Anapc7, Ang, Angel1, Angel2, Angpt1, Angpt2, Angpt4, Angptl1, Angptl2, Angptl3, Angptl4, Angptl8, Ank,
Ank1, Ank2, Ank3, Ankdd1a, Ankdd1b, Ankef1, Ankfy1, Ankhd1, Ankib1, Ankk1, Ankle1, Ankle2, Ankmy1, Ankmy2, Ankra2, Ankrd1, Ankrd10, Ankrd11, Ankrd12, Ankrd13a, Ankrd13b, Ankrd13c, Ankrd13d, Ankrd16, Ankrd17,
Ankrd2, Ankrd22, Ankrd23, Ankrd24, Ankrd26, Ankrd27, Ankrd28, Ankrd29, Ankrd33b, Ankrd34a, Ankrd34b, Ankrd34c, Ankrd35, Ankrd37, Ankrd39, Ankrd40, Ankrd42, Ankrd44, Ankrd45, Ankrd46, Ankrd48, Ankrd50, Ankrd52, Ankrd53, Ankrd54,
Ankrd55, Ankrd6, Ankrd60, Ankrd61, Ankrd63, Ankrd9, Anks1, Anks1b, Anks3, Anks6, Ankzf1, Anln, Ano1, Ano10, Ano2, Ano3, Ano4, Ano5, Ano6, Ano7, Ano8, Ano9, Anp32a, Anp32b, Anp32e,
Anpep, Antkmt, Antxr1, Antxr2, Antxrl, Anxa1, Anxa10, Anxa11, Anxa2, Anxa3, Anxa4, Anxa5, Anxa6, Aoah, Aoc1, Aoc2, Aoc3, Aopep, Aox1, Aox4, Ap1ar, Ap1b1, Ap1g1, Ap1g2, Ap1m1,
Ap1m2, Ap1s1, Ap1s2, Ap1s3, Ap2a1, Ap2a2, Ap2b1, Ap2m1, Ap2s1, Ap3b1, Ap3b2, Ap3d1, Ap3m1, Ap3m2, Ap3s1, Ap3s2, Ap4b1, Ap4e1, Ap4m1, Ap4s1, Ap5b1, Ap5m1, Ap5s1, Ap5z1, Apaf1,
Apba1, Apba2, Apba3, Apbb1, Apbb1ip, Apbb2, Apbb3, Apc, Apc2, Apcdd1, Apeh, Apela, Apex1, Apex2, Aph1a, Aph1b, Aph1c, Api5, Apip, Aplf, Apln, Aplnr, Aplp1, Aplp2, Apmap,
Apoa2, Apoa4, Apob, Apobec1, Apobec2, Apobec3, Apobr, Apoc1, Apoc2, Apod, Apoe, Apof, Apoh, Apol6, Apol7b, Apol7e, Apol8, Apold1, Apon, Apoo, Apool, App, Appbp2, Appl1, Appl2,
Aprt, Aptx, Aqp1, Aqp11, Aqp2, Aqp3, Aqp5, Aqp6, Aqp7, Aqp8, Aqp9, Aqr, Ar, Araf, Arap1, Arap2, Arap3, Arb2a, Arc, Arcn1, Areg, Arel1, Arf1, Arf2, Arf3,
Arf4, Arf5, Arf6, Arfgap1, Arfgap2, Arfgap3, Arfgef1, Arfgef2, Arfgef3, Arfip1, Arfip2, Arfrp1, Arg1, Arg2, Arglu1, Arhgap1, Arhgap10, Arhgap11a, Arhgap12, Arhgap15, Arhgap17, Arhgap18, Arhgap19, Arhgap20, Arhgap21,
Arhgap22, Arhgap23, Arhgap24, Arhgap25, Arhgap26, Arhgap27, Arhgap28, Arhgap29, Arhgap30, Arhgap31, Arhgap32, Arhgap33, Arhgap35, Arhgap36, Arhgap39, Arhgap4, Arhgap40, Arhgap42, Arhgap44, Arhgap45, Arhgap6, Arhgap8, Arhgap9, Arhgdia, Arhgdib,
Arhgdig, Arhgef1, Arhgef10, Arhgef10l, Arhgef11, Arhgef12, Arhgef15, Arhgef16, Arhgef17, Arhgef18, Arhgef19, Arhgef2, Arhgef25, Arhgef26, Arhgef28, Arhgef3, Arhgef33, Arhgef37, Arhgef38, Arhgef39, Arhgef4, Arhgef40, Arhgef5, Arhgef6, Arhgef7,
Arhgef9, Arid1a, Arid1b, Arid2, Arid3a, Arid3b, Arid3c, Arid4a, Arid4b, Arid5a, Arid5b, Arih1, Arih2, Ark2c, Ark2n, Arl1, Arl10, Arl11, Arl13b, Arl14ep, Arl15, Arl16, Arl2, Arl2bp, Arl3,
Arl4a, Arl4c, Arl4d, Arl5a, Arl5b, Arl5c, Arl6, Arl6ip1, Arl6ip4, Arl6ip5, Arl6ip6, Arl8a, Arl8b, Arl9, Armc1, Armc10, Armc12, Armc2, Armc3, Armc5, Armc6, Armc7, Armc8, Armc9, Armcx1,
Armcx2, Armcx3, Armcx4, Armcx5, Armcx6, Armh1, Armh3, Armh4, Arnt, Arnt2, Arpc1a, Arpc1b, Arpc2, Arpc3, Arpc4, Arpc5, Arpc5l, Arpin, Arpp19, Arpp21, Arrb1, Arrb2, Arrdc1, Arrdc2, Arrdc3,
Arrdc4, Arsa, Arsb, Arsg, Arsi, Arsk, Art1, Art3, Art4, Art5, Artn, Arv1, Arvcf, Arx, As3mt, Asah1, Asap1, Asap2, Asap3, Asb1, Asb10, Asb12, Asb13, Asb14, Asb15,
Asb16, Asb2, Asb3, Asb4, Asb6, Asb7, Asb8, Ascc1, Ascc2, Ascc3, Ascl2, Ascl3, Ascl4, Ascl5, Asf1a, Asf1b, Asgr1, Asgr2, Ash1l, Ash2l, Asic1, Asic2, Asic3, Asic4, Asic5,
Asl, Asmt, Asns, Asnsd1, Aspa, Asph, Asphd1, Asphd2, Aspm, Aspn, Asprv1, Aspscr1, Asrgl1, Ass1, Aste1, Astl, Astn1, Astn2, Asxl1, Asxl2, Asxl3, Asz1, Atad1, Atad2, Atad2b,
Atad3a, Atad5, Atat1, Atcay, Ate1, Atf1, Atf2, Atf3, Atf4, Atf5, Atf6, Atf6b, Atf7, Atf7ip, Atf7ip2, Atg10, Atg101, Atg12, Atg13, Atg14, Atg16l1, Atg16l2, Atg2a, Atg2b, Atg3,
Atg4a, Atg4b, Atg4c, Atg4d, Atg5, Atg7, Atg9a, Atg9b, Atic, Atl1, Atl2, Atl3, Atm, Atmin, Atn1, Atoh1, Atoh7, Atoh8, Atosa, Atosb, Atox1, Atp10a, Atp10d, Atp11a, Atp11b,
Atp11c, Atp12a, Atp13a1, Atp13a2, Atp13a3, Atp13a4, Atp1a1, Atp1a2, Atp1a3, Atp1b1, Atp1b2, Atp1b3, Atp1b4, Atp23, Atp2a1, Atp2a2, Atp2a3, Atp2b1, Atp2b2, Atp2b3, Atp2b4, Atp2c1, Atp2c2, Atp4a, Atp4b,
Atp5f1a, Atp5f1b, Atp5f1c, Atp5f1d, Atp5f1e, Atp5if1, Atp5mc1, Atp5mc2, Atp5mc3, Atp5me, Atp5mf, Atp5mg, Atp5mj, Atp5mk, Atp5pb, Atp5pd, Atp5pf, Atp5po, Atp6ap1, Atp6ap1l, Atp6ap2, Atp6v0a1, Atp6v0a2, Atp6v0a4, Atp6v0b,
Atp6v0c, Atp6v0d1, Atp6v0d2, Atp6v0e, Atp6v0e2, Atp6v1a, Atp6v1b1, Atp6v1b2, Atp6v1c1, Atp6v1c2, Atp6v1d, Atp6v1e1, Atp6v1e2, Atp6v1f, Atp6v1g1, Atp6v1g2, Atp6v1g3, Atp6v1h, Atp7a, Atp7b, Atp8a1, Atp8a2, Atp8b1, Atp8b2, Atp8b3,
Atp8b4, Atp8b5, Atp9a, Atp9b, Atpaf1, Atpaf2, Atpsckmt, Atr, Atraid, Atrip, Atrn, Atrnl1, Atrx, Atxn1, Atxn10, Atxn1l, Atxn2, Atxn2l, Atxn3, Atxn7, Atxn7l1, Atxn7l2, Atxn7l3, Atxn7l3b, AU040320,
AU041133, Auh, Aunip, Aup1, Aurka, Aurkaip1, Aurkb, Auts2, Aven, Avil, Avl9, Avp, Avpi1, Avpr1a, Avpr1b, AW146154, AW551984, AW554918, Axdnd1, Axin1, Axin2, Axl, AY074887, AY761185, Aym1,
Azi2, Azin1, Azin2, B230104I21Rik, B230217C12Rik, B230307C23Rik, B2m, B3galnt1, B3galnt2, B3galt1, B3galt2, B3galt4, B3galt5, B3galt6, B3galt9, B3gat1, B3gat3, B3glct, B3gnt2, B3gnt3, B3gnt4, B3gnt5, B3gnt6, B3gnt7, B3gnt8,
B3gnt9, B430305J03Rik, B4galnt1, B4galnt2, B4galnt3, B4galnt4, B4galt1, B4galt2, B4galt3, B4galt4, B4galt5, B4galt6, B4galt7, B4gat1, B630019K06Rik, B930094E09Rik, B9d1, B9d2, Baalc, Babam1, Babam2, Bacc1, Bace1, Bace2, Bach1,
Bach2, Bad, Bag1, Bag2, Bag3, Bag4, Bag5, Bag6, Bahcc1, Bahd1, Baiap2, Baiap2l1, Baiap2l2, Baiap3, Bak1, Bambi, Banf1, Banf2, Bank1, Banp, Bap1, Bard1, Barhl1, Barhl2, Barx2,
Basp1, Batf, Batf2, Batf3, Bax, Baz1a, Baz1b, Baz2a, Baz2b, BB014433, Bbc3, Bbip1, Bbof1, Bbs1, Bbs10, Bbs12, Bbs2, Bbs4, Bbs5, Bbs7, Bbs9, Bbx, BC016579, BC024139, BC024978,
BC025920, BC029722, BC030500, BC034090, BC035044, BC049762, BC051142, BC106179, Bcam, Bcan, Bcap29, Bcap31, Bcar1, Bcar3, Bcas1, Bcas2, Bcas3, Bcat1, Bcat2, Bccip, Bcdin3d, Bche, Bckdha, Bckdhb, Bckdk,
Bcl10, Bcl11a, Bcl11b, Bcl2, Bcl2a1a, Bcl2a1b, Bcl2a1c, Bcl2a1d, Bcl2l1, Bcl2l11, Bcl2l12, Bcl2l13, Bcl2l14, Bcl2l15, Bcl2l2, Bcl3, Bcl6, Bcl6b, Bcl7a, Bcl7b, Bcl7c, Bcl9, Bcl9l, Bclaf1, Bclaf3,
Bco1, Bco2, Bcor, Bcorl1, Bcr, Bcs1l, Bdh1, Bdh2, Bdkrb2, Bdnf, Bdp1, Bean1, Becn1, Begain, Bend3, Bend4, Bend5, Bend6, Bend7, Best1, Best2, Bet1, Bet1l, Bex3, Bex6,
Bfar, Bfsp1, Bfsp2, Bglap, Bglap2, Bglap3, Bhlha15, Bhlha9, Bhlhb9, Bhlhe40, Bhlhe41, Bhmt, Bhmt2, Bicc1, Bicd1, Bicd2, Bicdl1, Bicdl2, Bicral, Bid, Bik, Bin1, Bin2, Bin3, Birc2,
Birc3, Birc5, Birc6, Bivm, Blcap, Blk, Blm, Blmh, Blnk, Bloc1s1, Bloc1s2, Bloc1s3, Bloc1s4, Bloc1s5, Bloc1s6, Bltp1, Bltp3a, Bltp3b, Blvra, Blvrb, Blzf1, Bmal1, Bmal2, Bmf, Bmi1,
Bmp1, Bmp2, Bmp2k, Bmp4, Bmp6, Bmp7, Bmp8a, Bmp8b, Bmper, Bmpr1a, Bmpr1b, Bmpr2, Bms1, Bmx, Bmyc, Bnc1, Bnc2, Bnip1, Bnip2, Bnip3, Bnip3l, Bnipl, Boc, Bod1, Bod1l,
Bok, Bola1, Bola2, Bola3, Boll, Bop1, Bora, Borcs5, Borcs6, Borcs7, Borcs8, Bpgm, Bphl, Bpi, Bpifa1, Bpifb3, Bpifb4, Bpifb5, Bpifb6, Bpifc, Bpnt1, Bpnt2, Bptf, Braf, Brap,
Brat1, Brca1, Brca2, Brcc3, Brd1, Brd10, Brd2, Brd3, Brd4, Brd7, Brd8, Brd8dc, Brd9, Brdt, Brf1, Brf2, Bri3, Bri3bp, Bricd5, Brinp1, Brinp2, Brip1, Brix1, Brk1, Brme1,
Brms1, Brms1l, Brox, Brpf1, Brpf3, Brsk1, Brsk2, Brwd1, Brwd3, Bscl2, Bsdc1, Bsg, Bsn, Bsnd, Bsph2, Bspry, Bst1, Bst2, Bsx, Btaf1, Btbd1, Btbd10, Btbd16, Btbd17, Btbd18,
Btbd19, Btbd2, Btbd3, Btbd6, Btbd7, Btbd8, Btbd9, Btc, Btd, Btf3, Btf3l4, Btg1, Btg2, Btg3, Btg4, Btk, Btla, Btn1a1, Btn2a2, Btnl1, Btnl10, Btnl9, Btrc, Bub1, Bub1b,
Bub3, Bud13, Bud23, Bud31, Bysl, Bzw1, Bzw2, C130032M10Rik, C130050O18Rik, C1d, C1galt1, C1galt1c1, C1qa, C1qb, C1qbp, C1qc, C1ql1, C1ql2, C1ql3, C1ql4, C1qtnf1, C1qtnf12, C1qtnf2, C1qtnf3, C1qtnf4,
C1qtnf5, C1qtnf6, C1qtnf7, C1qtnf9, C1ra, C1rb, C1rl, C1s1, C2, C2cd2, C2cd2l, C2cd3, C2cd4c, C2cd5, C3, C3ar1, C4b, C5ar1, C5ar2, C730034F03Rik, C87499, C8b, C8g, Ca1, Ca10,
Ca11, Ca12, Ca13, Ca14, Ca15, Ca2, Ca4, Ca5a, Ca5b, Ca6, Ca7, Ca8, Ca9, Caap1, Cab39, Cab39l, Cabcoco1, Cabin1, Cables1, Cables2, Cabp1, Cabp2, Cabp7, Cabyr, Cacfd1,
Cachd1, Cacna1a, Cacna1b, Cacna1c, Cacna1d, Cacna1e, Cacna1f, Cacna1g, Cacna1h, Cacna1i, Cacna1s, Cacna2d1, Cacna2d2, Cacna2d3, Cacna2d4, Cacnb1, Cacnb2, Cacnb3, Cacnb4, Cacng1, Cacng2, Cacng3, Cacng4, Cacng5, Cacng6,
Cacng7, Cacng8, Cactin, Cacul1, Cacybp, Cad, Cadm1, Cadm2, Cadm3, Cadm4, Cadps, Cadps2, Cage1, Calb1, Calb2, Calca, Calcb, Calcoco1, Calcoco2, Calcr, Calcrl, Cald1, Calhm1, Calhm2, Calhm5,
Calhm6, Calm1, Calm2, Calm3, Calm4, Calm5, Calml3, Caln1, Calr, Calr3, Calr4, Calu, Caly, Camk1, Camk1d, Camk1g, Camk2a, Camk2b, Camk2d, Camk2g, Camk2n1, Camk2n2, Camk4, Camkk1, Camkk2,
Camkmt, Camkv, Caml, Camp, Camsap1, Camsap2, Camta1, Camta2, Cand1, Cand2, Cant1, Canx, Cap1, Cap2, Capn1, Capn10, Capn11, Capn12, Capn15, Capn2, Capn3, Capn5, Capn7, Capn9, Capns1,
Caprin1, Caprin2, Caps2, Capsl, Capstert, Capza1, Capza2, Capzb, Card10, Card11, Card14, Card19, Card6, Card9, Carf, Carhsp1, Carinh, Carm1, Carmil1, Carmil2, Carmil3, Carnmt1, Carns1, Cars1, Cars2,
Cartpt, Casc3, Casd1, Cask, Caskin1, Caskin2, Casp1, Casp12, Casp16, Casp2, Casp3, Casp4, Casp6, Casp7, Casp8, Casp8ap2, Casp9, Casq1, Casq2, Casr, Cass4, Cast, Castor1, Castor2, Casz1,
Cat, Catip, Catsper2, Catsper4, Catsperd, Catspere2, Catsperg1, Catsperz, Cav1, Cav2, Cav3, Cavin1, Cavin2, Cavin3, Cavin4, Cbarp, Cbfa2t2, Cbfa2t3, Cbfb, Cbl, Cblb, Cblc, Cblif, Cbll1, Cbln1,
Cbln2, Cbln3, Cbln4, Cbr1, Cbr1b, Cbr2, Cbr3, Cbr4, Cbs, Cbx1, Cbx2, Cbx4, Cbx5, Cbx6, Cbx7, Cbx8, Cby1, Cby2, Cby3, Cc2d1a, Cc2d1b, Cc2d2a, Ccar1, Ccar2, Ccbe1,
Ccdc102a, Ccdc106, Ccdc107, Ccdc110, Ccdc112, Ccdc116, Ccdc117, Ccdc12, Ccdc120, Ccdc121, Ccdc121rt3, Ccdc122, Ccdc124, Ccdc125, Ccdc126, Ccdc127, Ccdc13, Ccdc134, Ccdc136, Ccdc137, Ccdc138, Ccdc14, Ccdc141, Ccdc146, Ccdc148,
Ccdc149, Ccdc15, Ccdc150, Ccdc157, Ccdc158, Ccdc159, Ccdc160, Ccdc162, Ccdc163, Ccdc167, Ccdc17, Ccdc170, Ccdc171, Ccdc174, Ccdc175, Ccdc177, Ccdc179, Ccdc18, Ccdc180, Ccdc181, Ccdc182, Ccdc183, Ccdc184, Ccdc185, Ccdc186,
Ccdc187, Ccdc190, Ccdc191, Ccdc192, Ccdc198, Ccdc22, Ccdc24, Ccdc25, Ccdc27, Ccdc28a, Ccdc28b, Ccdc3, Ccdc30, Ccdc32, Ccdc33, Ccdc34, Ccdc38, Ccdc39, Ccdc40, Ccdc42, Ccdc43, Ccdc47, Ccdc50, Ccdc51, Ccdc54,
Ccdc57, Ccdc59, Ccdc6, Ccdc60, Ccdc61, Ccdc62, Ccdc63, Ccdc66, Ccdc68, Ccdc69, Ccdc71, Ccdc71l, Ccdc73, Ccdc74a, Ccdc77, Ccdc78, Ccdc7a, Ccdc7b, Ccdc8, Ccdc80, Ccdc82, Ccdc83, Ccdc85a, Ccdc85b, Ccdc85c,
Ccdc86, Ccdc87, Ccdc88a, Ccdc88b, Ccdc88c, Ccdc9, Ccdc90b, Ccdc91, Ccdc92, Ccdc92b, Ccdc93, Ccdc97, Ccdc9b, Ccer1, Ccer2, Cchcr1, Ccin, Cckar, Cckbr, Ccl1, Ccl12, Ccl17, Ccl2, Ccl20, Ccl24,
Ccl25, Ccl26, Ccl27a, Ccl3, Ccl4, Ccl5, Ccl6, Ccl7, Ccl9, Ccm2, Ccm2l, Ccn1, Ccn2, Ccn3, Ccn4, Ccn5, Ccna1, Ccna2, Ccnb1, Ccnb1ip1, Ccnb2, Ccnc, Ccnd1, Ccnd2, Ccnd3,
Ccndbp1, Ccne1, Ccne2, Ccnf, Ccng1, Ccng2, Ccnh, Ccni, Ccnj, Ccnjl, Ccnk, Ccnl1, Ccnl2, Ccno, Ccnq, Ccnt1, Ccnt2, Ccny, Ccnyl1, Ccp110, Ccpg1, Ccr1, Ccr10, Ccr2, Ccr3,
Ccr4, Ccr5, Ccr7, Ccr8, Ccr9, Ccrl2, Ccs, Ccsap, Ccser1, Ccser2, Cct2, Cct3, Cct4, Cct5, Cct6b, Cct7, Cct8, Cct8l1, Ccz1, Cd101, Cd109, Cd14, Cd151, Cd160, Cd164,
Cd164l2, Cd180, Cd19, Cd1d1, Cd1d2, Cd2, Cd200, Cd200r1, Cd200r1l, Cd200r3, Cd200r4, Cd209b, Cd209c, Cd209d, Cd22, Cd226, Cd244a, Cd247, Cd248, Cd24a, Cd27, Cd274, Cd276, Cd28, Cd2ap,
Cd2bp2, Cd300a, Cd300c, Cd300c2, Cd300e, Cd300lb, Cd300ld, Cd300ld3, Cd300lf, Cd300lg, Cd302, Cd320, Cd33, Cd34, Cd36, Cd37, Cd3d, Cd3e, Cd3g, Cd4, Cd40, Cd40lg, Cd44, Cd46, Cd47,
Cd48, Cd5, Cd52, Cd53, Cd55, Cd55b, Cd59a, Cd59b, Cd6, Cd63, Cd68, Cd69, Cd7, Cd72, Cd74, Cd79a, Cd79b, Cd80, Cd81, Cd82, Cd83, Cd84, Cd86, Cd8a, Cd8b1,
Cd9, Cd93, Cd96, Cd99l2, Cda, Cdadc1, Cdan1, Cdc123, Cdc14a, Cdc14b, Cdc16, Cdc20, Cdc20b, Cdc23, Cdc25a, Cdc25b, Cdc25c, Cdc26, Cdc27, Cdc34, Cdc34b, Cdc37, Cdc37l1, Cdc40, Cdc42,
Cdc42bpa, Cdc42bpb, Cdc42bpg, Cdc42ep1, Cdc42ep2, Cdc42ep3, Cdc42ep4, Cdc42ep5, Cdc42se1, Cdc42se2, Cdc45, Cdc50a, Cdc50b, Cdc50c, Cdc5l, Cdc6, Cdc7, Cdc73, Cdca2, Cdca3, Cdca4, Cdca5, Cdca7, Cdca7l, Cdca8,
Cdcp1, Cdcp2, Cdh1, Cdh10, Cdh11, Cdh13, Cdh15, Cdh16, Cdh17, Cdh18, Cdh2, Cdh22, Cdh23, Cdh24, Cdh3, Cdh4, Cdh5, Cdh6, Cdh7, Cdh8, Cdhr1, Cdhr3, Cdhr4, Cdhr5, Cdin1,
Cdip1, Cdipt, Cdiptos, Cdk1, Cdk10, Cdk11b, Cdk12, Cdk13, Cdk14, Cdk15, Cdk16, Cdk17, Cdk18, Cdk19, Cdk2, Cdk20, Cdk2ap1, Cdk2ap2, Cdk4, Cdk5, Cdk5r1, Cdk5r2, Cdk5rap1, Cdk5rap2, Cdk5rap3,
Cdk6, Cdk7, Cdk8, Cdk9, Cdkal1, Cdkl1, Cdkl2, Cdkl3, Cdkl4, Cdkl5, Cdkn1a, Cdkn1b, Cdkn1c, Cdkn2a, Cdkn2aip, Cdkn2b, Cdkn2c, Cdkn2d, Cdkn3, Cdnf, Cdo1, Cdon, Cdpf1, Cdr1, Cdr2,
Cdr2l, Cds1, Cds2, Cdsn, Cdt1, Cdv3, Cdx1, Cdx2, Cdyl, Cdyl2, Ceacam1, Ceacam12, Ceacam16, Ceacam2, Cebpa, Cebpb, Cebpd, Cebpe, Cebpg, Cebpz, Cebpzos, Cecr2, Cel, Cela2a, Cela3b,
Celf1, Celf2, Celf3, Celf4, Celf5, Celf6, Celsr1, Celsr2, Celsr3, Cemip, Cemip2, Cenatac, Cend1, Cenpa, Cenpb, Cenpc1, Cenpe, Cenpf, Cenph, Cenpi, Cenpk, Cenpl, Cenpm, Cenpn, Cenpo,
Cenpp, Cenpq, Cenps, Cenpt, Cenpu, Cenpv, Cenpw, Cenpx, Cep104, Cep112, Cep120, Cep126, Cep128, Cep131, Cep135, Cep152, Cep162, Cep164, Cep170, Cep170b, Cep19, Cep192, Cep20, Cep250, Cep290,
Cep295, Cep295nl, Cep350, Cep41, Cep43, Cep44, Cep55, Cep57, Cep57l1, Cep63, Cep68, Cep70, Cep72, Cep76, Cep78, Cep83, Cep85, Cep85l, Cep89, Cep95, Cep97, Cept1, Cer1, Cercam, Cerk,
Cerkl, Cers1, Cers2, Cers3, Cers4, Cers5, Cers6, Cert1, Ces1f, Ces2a, Ces2c, Ces2h, Ces3b, Ces4a, Ces5a, Cetn1, Cetn2, Cetn3, Cetn4, Cfap100, Cfap119, Cfap126, Cfap144, Cfap157, Cfap161,
Cfap184, Cfap20, Cfap206, Cfap20dc, Cfap210, Cfap221, Cfap251, Cfap263, Cfap298, Cfap299, Cfap300, Cfap36, Cfap410, Cfap44, Cfap45, Cfap46, Cfap47, Cfap52, Cfap53, Cfap54, Cfap57, Cfap58, Cfap61, Cfap65, Cfap69,
Cfap70, Cfap73, Cfap74, Cfap77, Cfap91, Cfap97, Cfap97d1, Cfap97d2, Cfb, Cfc1, Cfd, Cfdp1, Cfh, Cfhr1, Cfi, Cfl1, Cfl2, Cflar, Cfp, Cftr, Cga, Cgas, Cggbp1, Cgn, Cgnl1,
Cgref1, Cgrrf1, Ch25h, Chac1, Chac2, Chad, Chadl, Chaf1a, Chaf1b, Champ1, Chchd1, Chchd10, Chchd2, Chchd2l2, Chchd3, Chchd4, Chchd5, Chchd6, Chchd7, Chd1, Chd1l, Chd2, Chd3, Chd4, Chd5,
Chd6, Chd7, Chd8, Chd9, Chdh, Chek1, Chek2, Cherp, Chfr, Chga, Chgb, Chi3l1, Chic1, Chic2, Chid1, Chil3, Chil4, Chil5, Chit1, Chka, Chkb, Chl1, Chm, Chml, Chmp1a,
Chmp1b2, Chmp2a, Chmp2b, Chmp3, Chmp4b, Chmp4c, Chmp5, Chmp6, Chmp7, Chn1, Chn2, Chordc1, Chp1, Chpf, Chpf2, Chpt1, Chrac1, Chrd, Chrdl1, Chrdl2, Chrm2, Chrm3, Chrm4, Chrm5, Chrna1,
Chrna4, Chrna5, Chrna6, Chrna7, Chrna9, Chrnb1, Chrnb4, Chrnd, Chrne, Chrng, Chst1, Chst10, Chst11, Chst12, Chst13, Chst14, Chst15, Chst2, Chst3, Chst5, Chst8, Chst9, Chsy1, Chsy3, Chtf18,
Chtf8, Chtop, Chuk, Churc1, Ciao1, Ciao2a, Ciao2b, Ciao3, Ciapin1, Ciart, Cib1, Cib2, Cibar1, Cibar2, Cic, Cidea, Cideb, Cidec, Ciita, Cilk1, Cilp2, Cimap1b, Cimap1c, Cimap1d, Cimap2,
Cimap3, Cimip2a, Cimip2b, Cimip2c, Cimip5, Cinp, Cip2a, Cipc, Cirbp, Ciroz, Cirsr, Cisd1, Cisd2, Cisd3, Cish, Cit, Cited1, Cited2, Cited4, Ciz1, CK137956, Ckap2, Ckap2l, Ckap4, Ckap5,
Ckb, Cklf, Ckm, Ckmt1, Ckmt2, Cks1b, Cks2, Clasp1, Clasp2, Clasrp, Clba1, Clca1, Clca2, Clca3a1, Clca3a2, Clca4a, Clca4b, Clcc1, Clcf1, Clcn1, Clcn2, Clcn3, Clcn4, Clcn5, Clcn6,
Clcn7, Clcnka, Clcnkb, Cldn1, Cldn10, Cldn11, Cldn12, Cldn15, Cldn18, Cldn19, Cldn20, Cldn22, Cldn23, Cldn3, Cldn34a, Cldn34c1, Cldn4, Cldn5, Cldn7, Cldn9, Cldnd1, Clec10a, Clec11a, Clec12a, Clec14a,
Clec16a, Clec18a, Clec2d, Clec2i, Clec2l, Clec2m, Clec4a1, Clec4a2, Clec4a3, Clec4a4, Clec4b1, Clec4d, Clec4e, Clec4g, Clec4n, Clec5a, Clec7a, Clec9a, Clgn, Clhc1, Clic1, Clic3, Clic4, Clic5, Clic6,
Clint1, Clip1, Clip2, Clip3, Clip4, Clk1, Clk2, Clk3, Clk4, Clmn, Clmp, Cln3, Cln5, Cln6, Cln8, Clnk, Clns1a, Clock, Clp1, Clpb, Clpp, Clpsl2, Clptm1, Clptm1l, Clpx,
Clrn1, Clspn, Clstn1, Clstn2, Clstn3, Clta, Cltb, Cltc, Cltrn, Clu, Cluh, Clvs1, Clvs2, Clxn, Clybl, Cma1, Cma2, Cmah, Cmas, Cmbl, Cmc1, Cmc2, Cmc4, Cmip, Cmklr1,
Cmpk1, Cmpk2, Cmss1, Cmtm1, Cmtm2a, Cmtm2b, Cmtm3, Cmtm4, Cmtm6, Cmtm7, Cmtm8, Cmtr1, Cmtr2, Cmya5, CN725425, Cnbd2, Cnbp, Cndp2, Cnep1r1, Cnfn, Cnga1, Cnga3, Cnga4, Cngb1, Cnih1,
Cnih2, Cnih3, Cnih4, Cnksr1, Cnksr2, Cnksr3, Cnn1, Cnn2, Cnn3, Cnnm1, Cnnm2, Cnnm3, Cnnm4, Cnot1, Cnot10, Cnot11, Cnot12, Cnot2, Cnot3, Cnot4, Cnot6, Cnot6l, Cnot7, Cnot8, Cnot9,
Cnp, Cnppd1, Cnpy1, Cnpy2, Cnpy3, Cnpy4, Cnr1, Cnr2, Cnrip1, Cnst, Cntd1, Cntf, Cntfr, Cntln, Cntn1, Cntn2, Cntn4, Cntn5, Cntnap1, Cntnap2, Cntnap4, Cntnap5a, Cntnap5b, Cntnap5c, Cntrl,
Cntrob, Coa3, Coa4, Coa5, Coa6, Coa7, Coa8, Coasy, Cobl, Cobll1, Coch, Cog1, Cog2, Cog3, Cog4, Cog5, Cog6, Cog7, Cog8, Coil, Col11a1, Col11a2, Col12a1, Col13a1, Col14a1,
Col15a1, Col16a1, Col17a1, Col18a1, Col19a1, Col1a1, Col1a2, Col22a1, Col23a1, Col24a1, Col25a1, Col26a1, Col27a1, Col2a1, Col3a1, Col4a1, Col4a2, Col4a3, Col4a4, Col4a5, Col5a1, Col5a2, Col5a3, Col6a1, Col6a2,
Col6a3, Col6a4, Col6a5, Col6a6, Col7a1, Col8a1, Col8a2, Col9a2, Col9a3, Colec11, Colec12, Colgalt1, Colgalt2, Colq, Commd1, Commd10, Commd1b, Commd2, Commd3, Commd4, Commd5, Commd6, Commd7, Commd8, Commd9,
Comp, Comt, Comtd1, Cop1, Copa, Copb1, Copb2, Cope, Copg1, Copg2, Coprs, Cops2, Cops3, Cops4, Cops5, Cops6, Cops7a, Cops7b, Cops8, Cops9, Copz1, Copz2, Coq10a, Coq10b, Coq2,
Coq3, Coq4, Coq5, Coq6, Coq7, Coq8a, Coq8b, Coq9, Corin, Coro1a, Coro1b, Coro1c, Coro2a, Coro2b, Coro6, Coro7, Cort, Cotl1, Cox10, Cox11, Cox14, Cox15, Cox16, Cox17, Cox18,
Cox19, Cox20, Cox4i1, Cox4i2, Cox5a, Cox5b, Cox5b-ps, Cox6a1, Cox6b1, Cox6b2, Cox6c, Cox7a1, Cox7a2, Cox7a2l, Cox7b, Cox7c, Cox8a, Cox8c, Coxfa4, Coxfa4l2, Coxfa4l3, Cp, Cpa2, Cpa3, Cpa4,
Cpa5, Cpap, Cpd, Cpe, Cpeb1, Cpeb2, Cpeb3, Cpeb4, Cped1, Cplane1, Cplane2, Cplx1, Cplx2, Cplx3, Cplx4, Cpm, Cpne1, Cpne2, Cpne3, Cpne4, Cpne5, Cpne6, Cpne7, Cpne8, Cpne9,
Cpox, Cpped1, Cps1, Cpsf1, Cpsf2, Cpsf3, Cpsf4, Cpsf4l, Cpsf6, Cpsf7, Cpt1a, Cpt1b, Cpt1c, Cpt2, Cptp, Cpvl, Cpxm1, Cpxm2, Cpz, Cr1l, Cr2, Crabp1, Crabp2, Cracd, Cracdl,
Cracr2a, Cracr2b, Cradd, Cramp1, Crat, Crb1, Crb2, Crb3, Crbn, Crcp, Creb1, Creb3, Creb3l1, Creb3l2, Creb3l3, Creb3l4, Creb5, Crebl2, Crebrf, Crebzf, Creg1, Creg2, Creld1, Creld2, Crem,
Crhbp, Crhr1, Crhr2, Crim1, Crip1, Crip2, Crip3, Cript, Cripto, Crisp1, Crisp2, Crisp3, Crispld2, Crk, Crkl, Crlf1, Crlf2, Crlf3, Crls1, Crmp1, Crnkl1, Crocc, Crot, Crtac1, Crtam,
Crtap, Crtc1, Crtc2, Crtc3, Crxos, Cry1, Cry2, Cryab, Cryba1, Cryba2, Cryba4, Crybb1, Crybb2, Crybb3, Crybg1, Crybg2, Crygd, Cryge, Crygn, Crygs, Cryl1, Crym, Cryz, Cryzl1, Cryzl2,
Cs, Csad, Csdc2, Csde1, Cse1l, Csf1, Csf1r, Csf2, Csf2ra, Csf2rb, Csf2rb2, Csf3, Csf3r, Csgalnact1, Csgalnact2, Csk, Csmd1, Csmd2, Csmd3, Csn1s1, Csn2, Csn3, Csnk1a1, Csnk1d, Csnk1e,
Csnk1g1, Csnk1g2, Csnk1g3, Csnk2a1, Csnk2a2, Csnk2b, Cspg4, Cspg4b, Cspg5, Cspp1, Csrnp1, Csrnp2, Csrp1, Csrp2, Csrp3, Cst13, Cst3, Cst7, Csta1, Cstad, Cstb, Cstdc2, Cstdc6, Cstf1, Cstf2,
Cstf2t, Cstf3, Ct47, Ct55, Ctbp1, Ctbp2, Ctbs, Ctc1, Ctcf, Ctdnep1, Ctdp1, Ctdsp1, Ctdsp2, Ctdspl, Ctdspl2, Ctf1, Ctf2, Cth, Cthrc1, Ctif, Ctla2a, Ctla2b, Ctla4, Ctnna1, Ctnna2
